Organism: Homo sapiens
Source: Harmonizome dataset GeneRIF Biological Term Annotations
Set type: biological term
Association: gene-biological term associations from literature-supported statements describing functions of genes
Measurement: association by literature curation

Genes (7):
- ADRB1 (adrenoceptor beta 1)
- APOBEC3G (apolipoprotein B mRNA editing enzyme catalytic subunit 3G)
- CDC6 (cell division cycle 6)
- RIPK1 (receptor interacting serine/threonine kinase 1)
- SNAP91 (synaptosome associated protein 91)
- VAMP2 (vesicle associated membrane protein 2)
- VDR (vitamin D receptor)

Gene set: motifdependent
